Organism: Homo sapiens
Source: DisGeNET, all sources
Class: Disease or Syndrome

Score 0.3 or more (1):
FTL

Score below 0.1, mostly text-mined (9):
ACO1, CP, GCNT2, HLCS, IREB2, WNT2, CYCS, TBC1D2, HAMP

Disease: Hyperferritinemia, hereditary, with congenital cataracts
UMLS: C1833213
